Organism: Mus musculus
Source: PathWhiz, Enrichment Map gene sets
Note: members projected from human orthologs

Genes (12):
- Glul (glutamate-ammonia ligase)
- Asns (asparagine synthetase)
- Sds (serine dehydratase)
- Aqp8 (aquaporin 8)
- Gls2 (glutaminase 2 (liver, mitochondrial))
- Hal (histidine ammonia lyase)
- Amt (aminomethyltransferase)
- Glud1 (glutamate dehydrogenase 1)
- Dld (dihydrolipoamide dehydrogenase)
- Gldc (glycine decarboxylase)
- Cps1 (carbamoyl-phosphate synthetase 1)
- Asrgl1 (asparaginase like 1)

Pathway: Ammonia Recycling
Identifier: PW000009
